SMARCE1
Homo sapiens, Harmonizome dataset Pathway Commons Protein-Protein Interactions

SWI/SNF related, matrix associated, actin dependent regulator of chromatin, subfamily e, member 1. The protein encoded by this gene is part of the large ATP-dependent chromatin remodeling complex SWI/SNF, which is required for transcriptional activation of genes normally repressed by chromatin. The encoded protein, either alone or when in the SWI/SNF complex, can bind to 4-way junction DNA, which is thought to mimic the topology of DNA as it enters or exits the nucleosome. The protein contains a DNA-binding HMG domain, but disruption of this domain does not abolish the DNA-binding or nucleosome-displacement activities of the SWI/SNF complex. Unlike most of the SWI/SNF complex proteins, this protein has no yeast counterpart. [provided by RefSeq, Jul 2008] (NCBI Entrez Gene Database, 6605)

Link: http://www.ncbi.nlm.nih.gov/gene/6605
Set type: interacting protein
Association: protein-protein associations from low-throughput or high-throughput protein-protein interaction data
Measurement: association by data aggregation

Genes (890):
DDX39A, RPL22, PUM2, GTF3C2, SPEN, NF1, ACTR1A, SRP54, KLF1, CEP63, GEMIN4, NUF2, RBBP7, RBBP5, RPS27L, HSP90AB1, AFG2B, RXRB, VPS33B, MSH6, SEPTIN7, TDP1, PBRM1, SLC25A3, WBP4,
EIF4A3, MCM2, SPART, SSBP4, RACGAP1, GSPT1, RUNX1, CBX1, ELAVL1, ANAPC7, PTBP1, CDK1, SNRPE, COPS3, MED4, ORC3, ADNP, SRSF4, CBFA2T3, TRRAP, RBM7, BCL7C, SKIL, TANC2, AFG2A,
PCNA, RNF32-DT, XRCC4, PSTPIP2, HMGB1, NFIA, RUVBL1, PABPN1, ROCK2, EIF4A1, CCNB1, ZZZ3, ANP32B, CARD10, H3-4, ARID1A, DIDO1, SMCHD1, BRD2, CARM1, NAT10, KDM1A, EBNA1BP2, TCP1, PLRG1,
HNRNPC, SEC23B, SMC4, DOCK2, UBA5, GMPS, POLE, SSBP3, DEPDC7, LMO7, VDR, SENP3, ARHGEF2, PAXIP1, NDC80, PUF60, NFATC2, RARA, SFPQ, TMOD3, CNOT12, HNRNPA1, BTAF1, PPFIA1, RPS3,
DDX47, SCAF8, LAS1L, MED12, RPL12, SPOP, SQSTM1, NCOA3, CCT6A, LMNA, MTA3, CHRAC1, SF3B1, CGGBP1, HSPA8, HUWE1, DEK, HDAC1, ENAH, POLR1A, SMARCD3, MIDEAS, MAGEE2, TBL1XR1, USO1,
VRK1, HDAC2, CBX8, EXOC1, SHC1, UBE2Q1, CDKN2AIP, PICALM, MORF4L1, SMARCC1, CDC5L, PARP2, MAP2K4, NR3C1, SNRPD3, DHX9, CAPG, TNPO1, SRC, GULP1, NSF, PUM1, DDX3X, RPS6KA4, PPP6R3,
USP39, SMARCAD1, CDK9, STAT2, MDC1, PRPF8, DDX41, H3C15, GATAD2B, UBAP2L, RBM45, TAOK1, NUP93, DNM1L, RPS19, LENG9, VIM, IQGAP1, CDC23, EXOSC10, AR, SUGT1, KIF4A, CDC27, NCOR2,
BAZ1B, UBC, CTCF, NUP107, HSPD1, TFE3, ETF1, RBM10, VASP, NACC1, ABCF1, TFCP2L1, XPO6, ATM, TAL1, FHOD1, PCF11, SNUPN, ARC, EDC4, KHDRBS1, ARID1B, MTREX, LIMS1, NONO,
CHERP, CHD4, SRSF2, ARHGEF1, BRD4, DISC1, TRIP12, SMARCB1, RBMX, BZW1, AP1B1, POGZ, BID, ERCC1, CPSF7, EPB41L3, AKAP8, DDX17, EEF1A1P5, UPF2, RIOK1, GEMIN6, KLHL7, GTF2A1, EXOC2,
APBB1IP, SF1, GPS2, PSMD11, MYO5A, INTS13, RPL4, TAF1, POLR1C, DNAJC13, HLTF, PDCD6IP, IK, ARFGEF2, EHD4, DYNC1H1, RUVBL2, SSUH2, USP10, NSUN5, ACTB, CSE1L, MECP2, CSTF3, LRWD1,
NR2F2, HSP90B1, HNRNPA0, THAP1, NR4A1, NRG1, DNM2, NCAPG, RPL23A, SMARCC2, GSDME, MDN1, SEC31B, CUL1, PAK4, RING1, EIF3L, COPB1, TRIP13, ATR, EIF4A2, ANAPC2, PRCC, PRKDC, TERF2IP,
COPA, SF3A3, EMD, FASN, HTATSF1, EHMT2, EIF2S1, RALY, BLM, SRP68, S100A8, PNN, LRRC40, POLR2A, SCRIB, CNOT3, TRMT1L, TUBA3E, PCBP2, GNA14, MBD2, EIF3E, STAB1, EXOC5, CAND1,
ILF3, RNF2, UBL4A, UBP1, NUP37, KIF2C, TNFAIP2, ACTA1, RPL7A, RPL3, KPNA6, NUCLEOLIN, EXOSC6, SNRPD1, HBS1L, ZMIZ2, TUBGCP3, POLD1, TCF4, KTI12, TRUB1, BUB1, DNAJA1, PARP1, CABIN1,
NELFCD, PSMC6, ETS2, CNOT1, UBE2N, CWC15, COPS6, KIF11, KNL1, TRIM33, THYN1, CHD7, TUBB4B, MDM2, AURKA, KIFBP, HAUS2, SEC23A, EPS8L2, MAP7, POLR3D, HMGB3, PSMD3, DDX19A, ANAPC1,
THRAP3, APEX1, PRMT5, RBBP4, TAF15, RBM17, TOP2B, RPL36, GATAD2A, TRAP1, FAF1, KPNA2, UPF1, IMPDH2, POLR3E, DRG1, SP1, SFI1, RPL13, INTS12, SMAD2, GTF2E1, HDLBP, DDX5, CEP76,
RAN, SNRPA, PKNOX1, CLOCK, STAT3, HNRNPM, HIRA, OLA1, RPS14, RCOR1, VPS51, ECT2, MED1, CSK, XRCC5, PPAN, DDX39B, DPF1, EHMT1, ITPK1, EEF1A2, PABPC1, EIF2B4, AP3B1, TLN1,
SUPT16H, DSP, GTF3C1, STAG1, TIAL1, ELF2, PSMC5, TAF12, GCN1, H3-3A, ARF5, HSPA12A, RBM39, MRE11, YY1, YEATS2, ERCC6L, SMAD1, MYO15B, COPG2, RIF1, MLKL, INTS8, ACTR2, APBB1,
OXSR1, PFKM, SHOC2, H4C6, NCAPD2, METTL13, NUDT21, VPS36, TARDBP, SNAPC4, CTNNA1, EIF3G, SMC1A, RPL8, BUB3, SEPTIN9, BUB1B, MED16, RFC2, TWF1, GTPBP4, TFCP2, MACF1, RANBP2, USF2,
SUMO2, PRP4K, CPSF2, KANSL1, RAE1, TCF12, NFIC, RPLP0, SMARCA5, PARVB, KPNB1, SSRP1, NIPBL, MYO5C, CHAF1A, ZNF462, TOPBP1, MED12L, H3C2, U2SURP, YWHAE, YAF2, RFX1, SMARCA1, DAZAP1,
PTBP3, SETX, STAG2, U2AF2, RAD50, HPF1, MAGED2, RPS6KB2, FANCI, MAP2K2, TRIM21, SRP19, ILF2, GNAS, EIF3B, DDX42, RPL24, TUBGCP2, PFKP, TFAP4, RBM4, CPSF1, PSMD2, MAP2K7, EIF2S2,
NCOR1, COPG1, MATR3, TMPO, CPSF3, IPO7, SHROOM3, WDR5, HNRNPL, HNRNPH1, FANCD2, AURKB, PGR, XPO5, DDX1, UBN1, SRSF11, VPS33A, BAZ1A, PPP2R1A, RBM14, HNRNPF, UBE2M, YTHDC2, EXOC3,
INTS6, SND1, NELFB, RFC5, FEN1, BRD8, WRN, PARP4, CLINT1, RBM15, ATRX, SCYL2, RFX5, SRRM1, COPB2, EIF3H, CLP1, PDLIM7, TUBB3, RPS18, ARCN1, SAP30, DPF2, PELP1, SREK1,
SNRNP200, SNW1, NGEF, ZHX3, EIF5B, LDB1, EHD1, PIK3R4, UHRF2, NR2F1, UNC45A, MAP2K3, PURA, PAK1, TAF9, GTF2E2, FERMT1, CDK3, TUBA4A, SNRNP40, ARFIP1, SNX12, PELO, SRSF7, GTF2H4,
THOC1, SPTAN1, RPS25, CCT7, RUNX1T1, CLASP1, WWOX, BANF1, ACIN1, MORF4L2, PSMD13, EXOC4, DTYMK, COPS5, GTF2F1, SMARCA2, WDR18, SPTBN1, HNRNPA3, GTF3C3, ANLN, PHF10, ANXA11, FIP1L1, AQR,
ZBTB7A, DDB1, GTF3C4, SRSF1, ESR2, PLEC, RPS13, USP7, PKP3, HSPB1, SEC24C, SMN2, RAD21, CNOT10, CTBP1, SUPV3L1, SNX2, GTF2B, EXOC7, API5, G3BP2, IKZF1, NUDC, RAVER1, HSP90AA1,
HNRNPA2B1, SRGAP3, LYL1, HSPA6, HNRNPK, DDX19B, HMGXB4, RSF1, SF3B3, CDC20, INTS3, BCAS2, KIFC3, EFTUD2, GAS7, ITCH, RPL19, UCHL5, MYBBP1A, PPM1D, WAPL, PRPF19, PRKAG1, CCT5, MYH9,
ANXA7, CDK12, PSMC4, ZNF326, DCTN2, SRSF3, BRD7, PWP1, PSMC2, TTK, ZNF335, LUC7L2, SMARCD2, NPM1, DHX8, DIAPH1, PRPF3, WDR33, RPL31, DDX6, ABCF3, DMAP1, HIC2, ZC3HC1, NCOA2,
WRNIP1, HNRNPU, WIZ, NCAPH, GATA1, CBFA2T2, PCBP1, FUS, PRPF6, RTCB, ILK, BCL7A, STK24, POM121, MTCL3, MSH2, DDX21, TUBGCP4, CHEK1, LDLRAP1, POLE2, EIF2D, SS18, ESRRA, CPNE3,
THOC2, PSMC1, CAPZA1, SF3A1, HNRNPD, HAUS7, MLH1, BABAM1, ZBTB7B, UMPS, INTS1, KPNA5, TUBA1C, POLR2E, AHNAK, CCT4, SSBP2, HNRNPR, ZBTB7C, PSMC3, SMC3, MAD1L1, EIF3I, TERT, MSH3,
CPSF4, RFC4, LRRC47, TOX4, SNRPA1, DNTTIP1, ACTL6A, SF3A2, BAZ2A, NBN, YBX3, TNIK, KPNA1, PCNT, DDX23, DOCK8, EEFSEC, ESR1, YEATS4, RNF130, MTA2, MPP2, TRIM28, NUP153, BCLAF1,
ERAL1, PSMD12, BRIX1, XRN2, SNRPB2, GAPDH, GTPBP1, RNF17, DOCK1, GNB3, CTTN, MARK2, ZNF638, CBX3, H3-5, PLK1, TPX2, NUP155, KMT2D, SMARCD1, MED21, GTF3C5, REST, EIF4G2, HNF4A,
TERF2, SP3, HIP1R, BCL7B, RELB, NR2F6, ARID2, YLPM1, CCT8, SF3B4, UBE2S, CCNT1, MELK, ARAP1, EPPK1, PRPF40A, DHX15, U2AF1, NR2C2, DDX46, DOCK5, TUBB, ELP1, DYNC1LI2, SART1,
IPO9, KIF27, SYNCRIP, LRRC1, NAV3, TAF5L, TPR, IPO5, USP48, MBD3, SMAD4, RAD18, CHD3, GOLGB1, NIBAN2, CCT3, CHD1L, CUL3, CTNND1, ARGLU1, PSMD1, SAP130, UBAP2, CKAP5, FUBP1,
EEF1A1, NFKB2, DCTN1, SF3B2, PPP1CA, PTBP2, SRRM2, BRMS1, TSG101, ANP32A, GTF2I, HSPA5, CALM1, HELLS, TCERG1, CDC16, TUBG1, NR0B2, RFC3, ARF4, DIAPH3, BZW2, SRSF6, PKN2, NOLC1,
PPP2R1B, XRCC6, SEH1L, NAP1L1, SNRNP70, TLN2, PRDM16, KIF21A, SMARCA4, CCT2, TUFM, USP24, RANGAP1, HMGB2, TUBB1, HNRNPAB, SMC2, ETV6, USP9X, TTF2, BRCA1, ORC2, CHD8, SRP72, NCOA1,
CDC73, SYMPK, SIN3B, PARVA, FYTTD1, SUMO1, MVP, RPS27, SRSF5, PHGDH, EIF2S3, INO80E, EWSR1, DYNC1LI1, SIN3A
